# Kidney-L3-Ascending Vasa Recta Endothelial

Organism: Homo sapiens
Source: Enrichr library Azimuth 2023
Set type: marker genes of a cell type
Resource: https://azimuth.hubmapconsortium.org/

Genes (9):
ADGRL4, CEACAM1, GPM6A, LIMS2, LINC02147, PLAT, PLVAP, TEK, TLL1
